# lysine degradation I (saccharopine pathway)

Organism: Homo sapiens
Source: HumanCyc, ConsensusPathDB

Genes (4):
- ALDH7A1 (aldehyde dehydrogenase 7 family member A1)
- AASS (aminoadipate-semialdehyde synthase)
- DHTKD1 (dehydrogenase E1 and transketolase domain containing 1)
- AADAT (aminoadipate aminotransferase)
